MP:0003135 increased erythroid progenitor cell number
Mus musculus, Enrichr library MGI Mammalian Phenotype 2017

Set type: genes associated with a phenotype

Genes (42):
Ahsp, Ank1, Arid4a, Atp4a, C8ORF4, Ccne1, Cebpa, Dck, Epo, Fbxo7, Gata1, Gata2, Hbb, Hbb-b1, Il2rb, Jak2, Kit, Klf13, Kmt2a, Lcn2, Ly6a, Lyn, Med30, Mir144, Mir451a,
Ncor2, Nmnat3, Oprm1, Pklr, Prkab1, Ptpn6, Sac3d1, Sh2b3, Sin3b, Smap1, Spta1, Steap3, Tet2, THUMPD3-AS1, Tmpo, Vhl, Zfpm1
